# Atg12 transferase activity

Organism: Xenopus laevis
Source: Gene Ontology annotations
Aspect: molecular function
Evidence codes: ISS sequence or structural similarity

Catalysis of the transfer of ATG12 from one protein to another via the reaction X-ATG12 + Y = Y-ATG12 + X, where both X-ATG12 and Y-ATG12 are covalent linkages.

Genes annotated directly (1):
- atg3.S (autophagy related 3 S homeolog): enables, ISS

Identifier: GO:0019777
Parent terms: is a ubiquitin-like protein transferase activity
